Machado-Joseph disease type 1 ORPHA:276238
Homo sapiens, Enrichr library Orphanet Augmented 2021

Set type: genes associated with a disease
Resource: http://www.orphadata.org/

Genes (101):
ABHD12B, AC008072, ACOT11, ADAM32, ADAMTSL3, AGO3, AL023806, AP002962, ASB3, ASTN2, ATP9B, ATXN3, B4GALNT2, BLOC1S6, C12orf76, CACNA1A, CCDC122, CCDC144A, CCDC169, CCDC30, CFAP54, CFAP69, CTCFL, CYB5R5, DYNAP,
FAM221A, FAM228B, FAM241A, FBXO15, FGF13, FRK, FSIP2, GADL1, GALR1, GLB1L3, HELB, HHLA1, HNRNPA1P54, HTN1, INTU, IQCF3, KCNB1, KCNJ6, KCNV1, KIAA1328, KPNA5, LINC02898, LRIG2, LRRK1, MAB21L3,
MCF2L2, MDM4, MGAT4C, MIPOL1, MPV17L, MTRFR, MYLK3, NANOG, NOPCHAP1, NOS1, NPAP1, ODF2L, OLA1P3, OR11A1, ORC4, PCDHA4, PGM5P2, POU5F2, REXO1L1P, RPAP2, SHISA9, SLC1A6, SLC35E3, SMAD2, SPATA6L,
SPINK9, STK33, TBC1D8B, TIGD1, TMEM212, TMEM45A, TNRC6B, TOGARAM2, TPH2, TPTEP1, TRAPPC3L, WDPCP, ZBTB8B, ZC3H11D, ZDHHC15, ZNF26, ZNF445, ZNF471, ZNF483, ZNF493, ZNF519, ZNF562, ZNF793, ZNF814, ZNF891,
ZSCAN30
